increased skeletal muscle mass
Mus musculus, Mouse Genome Informatics, Mammalian Phenotype annotations of single-gene genotypes

increase in the physical bulk, or total amount of matter contained within skeletal muscle

Identifier: MP:0004818
Synonyms: hypermuscularity
Parent terms: is a abnormal skeletal muscle mass
Child terms with annotated genes: increased skeletal muscle size (16)

Genes whose perturbation gives this phenotype (13):
- Sgcg (sarcoglycan, gamma (dystrophin-associated glycoprotein)): Sgcg<tm1Oza>/Sgcg<tm1Oza> PMID:12609501
- Dmd (dystrophin, muscular dystrophy): Dmd<mdx>/Dmd<mdx> PMID:8186696; Dmd<mdx>/Dmd<mdx> PMID:26566673; Dmd<mdx>/Dmd<mdx> PMID:20304955; 1 more
- Clcn1 (chloride channel, voltage-sensitive 1): Clcn1<adr-mto>/Clcn1<adr-mto> PMID:7097320
- Adgb (androglobin): Adgb<em1(IMPC)Mbp>/Adgb<em1(IMPC)Mbp>
- Synm (synemin, intermediate filament protein): Synm<tm1.1Ics>/Synm<tm1.1Ics> PMID:25179606
- Inpp5k (inositol polyphosphate 5-phosphatase K): Inpp5k<tm1Brd>/Inpp5k<+> PMID:18573875
- Mstn (myostatin): Mstn<tm1Sjl>/Mstn<tm1Sjl> PMID:9139826; Mstn<tm2Sjl>/Mstn<tm2Sjl> PMID:18286185; Mstn<tm2Sjl>/Mstn<+> PMID:18286185; 3 more
- Fbn2 (fibrillin 2): Fbn2<mz>/Fbn2<mz> PMID:20161761
- Adamts10 (ADAM metallopeptidase with thrombospondin type 1 motif 10): Adamts10<em1Cbal>/Adamts10<em1Cbal> PMID:30060141
- Tmem182 (transmembrane protein 182): Tmem182<em1Cya>/Tmem182<em1Cya> PMID:34427057
- 2310065F04Rik (RIKEN cDNA 2310065F04 gene): 2310065F04Rik<tm1.1Boet>/2310065F04Rik<tm1.1Boet> PMID:32960481
- Pcsk1 (proprotein convertase subtilisin/kexin type 1): Pcsk1<N222D>/Pcsk1<N222D> PMID:16644867
- Dnm2 (dynamin 2): Dnm2<tm1.1Ics>/Dnm2<+> PMID:20858595

Further genes annotated to more specific terms (11):
Pabpn1, Tcf15, Trim55, Hspg2, Inhba, Trdn, Inhbb, Mirc6, Zbed6, Selenon, Mir92b
